GO term: tRNA splicing, via endonucleolytic cleavage and ligation
Species: Rattus norvegicus
Database: Gene Ontology annotations
Description: Splicing of tRNA substrates via recognition of the folded RNA structure that brings the 5' and 3' splice sites into proximity and cleavage of the RNA at both the 3' and 5' splice sites by an endonucleolytic mechanism, followed by ligation of the exons.
Identifier: GO:0006388
Parent terms: is a RNA splicing, via endonucleolytic cleavage and ligation; is a tRNA processing
Child terms with annotated genes: tRNA-type intron splice site recognition and cleavage (5); tRNA exon ligation (3)
Aspect: biological process
Evidence codes: IBA biological aspect of ancestor; IEA electronic annotation; ISO sequence orthology; ISS sequence or structural similarity

Genes annotated directly (11):
- Trpt1 (tRNA phosphotransferase 1): acts upstream of or within, ISO
- Tsen15 (tRNA splicing endonuclease subunit 15): involved in, IEA
- Clp1 (cleavage factor polyribonucleotide kinase subunit 1): involved in, ISS; IBA; IEA; ISO
- Tsen2 (tRNA splicing endonuclease subunit 2): involved in, IEA; ISO
- Tsen34 (tRNA splicing endonuclease subunit 34): involved in, IEA
- Ddx1 (DEAD-box helicase 1): involved in, ISS; IEA; ISO
- Rtcb (RNA 2',3'-cyclic phosphate and 5'-OH ligase): involved in, IEA; ISS; IBA; ISO
- Tslig2 (tRNA splicing ligase complex subunit 2): involved in, IBA; IEA; ISO
- Tsen54 (tRNA splicing endonuclease subunit 54): involved in, ISO
- Rtraf (RNA transcription, translation and transport factor): involved in, ISO
- Zbtb8os (zinc finger and BTB domain containing 8 opposite strand): involved in, IBA; ISO

Further genes annotated to more specific terms (1):
- Pyroxd1 (pyridine nucleotide-disulphide oxidoreductase domain 1)
